Organism: Homo sapiens
Source: Enrichr library PFOCR Pathways 2023
Set type: genes read from a pathway figure of a published paper
Resource: https://pfocr.wikipathways.org/

Genes (17):
- G6PDX
- GCLC (glutamate-cysteine ligase catalytic subunit)
- PGD (phosphogluconate dehydrogenase)
- FTL (ferritin light chain)
- BLVRB (biliverdin reductase B)
- GPX4 (glutathione peroxidase 4)
- FASN (fatty acid synthase)
- BLVRA (biliverdin reductase A)
- IDH1 (isocitrate dehydrogenase (NADP(+)) 1)
- CD36 (CD36 molecule (CD36 blood group))
- FTH1 (ferritin heavy chain 1)
- ME1 (malic enzyme 1)
- FTL1-PS2
- G6PD (glucose-6-phosphate dehydrogenase)
- TKT (transketolase)
- FECH (ferrochelatase)
- GCLM (glutamate-cysteine ligase modifier subunit)

Gene list: PMC7726415 F1
Study: PMC7726415
